Organism: Homo sapiens
Source: miEAA, miRWalk GO mature

microRNAs (11):
hsa-let-7b-5p hsa-miR-124-3p hsa-miR-125b-5p hsa-miR-1296-5p hsa-miR-155-5p hsa-miR-16-5p hsa-miR-26b-5p hsa-miR-30a-5p hsa-miR-375-3p hsa-miR-877-3p hsa-miR-98-5p

microRNA set: GO0042719 mitochondrial intermembrane space protein transporter complex
